Compound: metoclopramide
Species: Homo sapiens
Database: DSigDB
Evidence: PubChem bioassay activity

Targets (1):
- CYP1A2 (cytochrome P450 family 1 subfamily A member 2)
